Gene set: ORC1
Species: Homo sapiens
Database: Harmonizome dataset Pathway Commons Protein-Protein Interactions
Description: origin recognition complex, subunit 1. The origin recognition complex (ORC) is a highly conserved six subunits protein complex essential for the initiation of the DNA replication in eukaryotic cells. Studies in yeast demonstrated that ORC binds specifically to origins of replication and serves as a platform for the assembly of additional initiation factors such as Cdc6 and Mcm proteins. The protein encoded by this gene is the largest subunit of the ORC complex. While other ORC subunits are stable throughout the cell cycle, the levels of this protein vary during the cell cycle, which has been shown to be controlled by ubiquitin-mediated proteolysis after initiation of DNA replication. This protein is found to be selectively phosphorylated during mitosis. It is also reported to interact with MYST histone acetyltransferase 2 (MyST2/HBO1), a protein involved in control of transcription silencing. Alternatively spliced transcript variants encoding different isoforms have been found for this gene. [provided by RefSeq, Jun 2010] (NCBI Entrez Gene Database, 4998)
Link: http://www.ncbi.nlm.nih.gov/gene/4998
Set type: interacting protein
Association: protein-protein associations from low-throughput or high-throughput protein-protein interaction data
Measurement: association by data aggregation

Genes (51):
- RB1 (RB transcriptional corepressor 1)
- ATR (ATR checkpoint kinase)
- UBB (ubiquitin B)
- ATRIP (ATR interacting protein)
- FYN (FYN proto-oncogene, Src family tyrosine kinase)
- POLE2 (DNA polymerase epsilon 2, accessory subunit)
- ONECUT1 (one cut homeobox 1)
- ORC2 (origin recognition complex subunit 2)
- JMY (junction mediating and regulatory protein, p53 cofactor)
- PRIM1 (DNA primase subunit 1)
- ABL1 (ABL proto-oncogene 1, non-receptor tyrosine kinase)
- CDC6 (cell division cycle 6)
- KAT7 (lysine acetyltransferase 7)
- CBX5 (chromobox 5)
- CCNA1 (cyclin A1)
- ORC3 (origin recognition complex subunit 3)
- XRCC5 (X-ray repair cross complementing 5)
- SKP2 (S-phase kinase associated protein 2)
- ORC4 (origin recognition complex subunit 4)
- CDK2 (cyclin dependent kinase 2)
- MCM4 (minichromosome maintenance complex component 4)
- MCM5 (minichromosome maintenance complex component 5)
- ORC5 (origin recognition complex subunit 5)
- MCM2 (minichromosome maintenance complex component 2)
- XPO1 (exportin 1)
- CDC5L (cell division cycle 5 like)
- PRIM2 (DNA primase subunit 2)
- TAF1 (TATA-box binding protein associated factor 1)
- RPA2 (replication protein A2)
- POLA2 (DNA polymerase alpha 2, accessory subunit)
- MCM6 (minichromosome maintenance complex component 6)
- MCM8 (minichromosome maintenance 8 homologous recombination repair factor)
- CDC7 (cell division cycle 7)
- CDKN1B (cyclin dependent kinase inhibitor 1B)
- POLE (DNA polymerase epsilon, catalytic subunit)
- HNF4A (hepatocyte nuclear factor 4 alpha)
- LRWD1 (leucine rich repeats and WD repeat domain containing 1)
- CDT1 (chromatin licensing and DNA replication factor 1)
- FZR1 (fizzy and cell division cycle 20 related 1)
- CDC45 (cell division cycle 45)
- DBF4 (DBF4-CDC7 kinase regulatory subunit)
- MGMT (O-6-methylguanine-DNA methyltransferase)
- ORC6 (origin recognition complex subunit 6)
- CDKN1A (cyclin dependent kinase inhibitor 1A)
- MCM7 (minichromosome maintenance complex component 7)
- UBC (ubiquitin C)
- TERF2 (telomeric repeat binding factor 2)
- POLA1 (DNA polymerase alpha 1, catalytic subunit)
- HMGA1 (high mobility group AT-hook 1)
- CCNA2 (cyclin A2)
- TSG101 (tumor susceptibility 101)
